retinitis pigmentosa 9
Xenopus laevis, Alliance of Genome Resources disease annotations

A retinitis pigmentosa that has material basis in mutation in the RP9 gene on chromosome 7p14.

Identifier: DOID:0110387
Synonyms: RP9; RP9-RELATED CONDITION
Parent terms: is a autosomal dominant disease; is a retinitis pigmentosa
Evidence codes: IEA electronic annotation

Associated genes (1):
- rp9.L (retinitis pigmentosa 9 (autosomal dominant) L homeolog): implicated via orthology, IEA based on RP9 (Hsa)
